# single-stranded DNA 3'-5' DNA exonuclease activity (GO:0008310)

Organism: Homo sapiens
Source: miEAA, GO Annotations indirect mature

microRNAs (91):
hsa-miR-1-3p hsa-miR-103a-3p hsa-miR-106a-5p hsa-miR-106b-5p hsa-miR-10b-3p hsa-miR-1208 hsa-miR-1264 hsa-miR-1283 hsa-miR-1304-3p hsa-miR-150-5p hsa-miR-153-5p hsa-miR-16-5p hsa-miR-17-5p hsa-miR-187-5p hsa-miR-193b-3p hsa-miR-20a-5p hsa-miR-20b-5p hsa-miR-2115-5p hsa-miR-221-3p hsa-miR-222-3p hsa-miR-302a-3p hsa-miR-302b-3p hsa-miR-302c-3p hsa-miR-302d-3p hsa-miR-302e
hsa-miR-3150a-5p hsa-miR-3150b-5p hsa-miR-3183 hsa-miR-3184-3p hsa-miR-324-5p hsa-miR-335-5p hsa-miR-3611 hsa-miR-3622b-5p hsa-miR-372-3p hsa-miR-373-3p hsa-miR-3925-3p hsa-miR-3973 hsa-miR-4279 hsa-miR-4695-3p hsa-miR-4723-3p hsa-miR-4790-5p hsa-miR-488-5p hsa-miR-515-5p hsa-miR-519d-3p hsa-miR-519e-5p hsa-miR-520a-3p hsa-miR-520b-3p hsa-miR-520c-3p hsa-miR-520d-3p hsa-miR-520d-5p
hsa-miR-520e-3p hsa-miR-524-5p hsa-miR-526b-3p hsa-miR-544b hsa-miR-548ac hsa-miR-548ae-3p hsa-miR-548ah-3p hsa-miR-548aj-3p hsa-miR-548am-3p hsa-miR-548aq-3p hsa-miR-548bb-3p hsa-miR-548d-3p hsa-miR-548h-3p hsa-miR-548j-3p hsa-miR-548l hsa-miR-548v hsa-miR-548x-3p hsa-miR-548z hsa-miR-562 hsa-miR-5697 hsa-miR-597-3p hsa-miR-6071 hsa-miR-6074 hsa-miR-6516-3p hsa-miR-664a-3p
hsa-miR-665 hsa-miR-6736-3p hsa-miR-6760-3p hsa-miR-6769b-3p hsa-miR-6778-3p hsa-miR-6787-3p hsa-miR-6804-5p hsa-miR-6814-5p hsa-miR-6828-3p hsa-miR-6882-5p hsa-miR-7110-3p hsa-miR-7111-3p hsa-miR-766-3p hsa-miR-7856-5p hsa-miR-92a-3p hsa-miR-93-5p
